Gene set: phosphatidic acid binding (GO:0070300)
Species: Saccharomyces cerevisiae
Database: YeastEnrichr library GO Molecular Function 2018
Set type: genes annotated to a Gene Ontology molecular function

Genes (10):
- KES1 (oxysterol-binding protein KES1)
- KCC4 (serine/threonine protein kinase)
- OPI1 (transcriptional regulator OPI1)
- SEC18 (AAA family ATPase SEC18)
- SSO2 (syntaxin)
- SPO20 (Spo20p)
- SSO1 (syntaxin)
- EGD2 (Egd2p)
- OSH6 (oxysterol-binding protein OSH6)
- PMP3 (Pmp3p)
